Organism: Mus musculus
Source: TFLink, small- and large-scale evidence (part 1 of 3)

Targets (8403):
1110004F10Rik, 1700010I14Rik, 1700018B08Rik, 1700056E22Rik, 1700064H15Rik, 1700069L16Rik, 1810024B03Rik, 1810049J17Rik, 1810062G17Rik, 2010315B03Rik, 2210016L21Rik, 2310022A10Rik, 2310033P09Rik, 2310057M21Rik, 2310061I04Rik, 2410002F23Rik, 2510039O18Rik, 2610008E11Rik, 2700049A03Rik, 2810021J22Rik, 2810408A11Rik, 3110070M22Rik, 3300002I08Rik, 4921504E06Rik, 4930444P10Rik,
4930447C04Rik, 4930455H04Rik, 4930519G04Rik, 4930519P11Rik, 4930522L14Rik, 4930535I16Rik, 4930544D05Rik, 4930550C14Rik, 4930555F03Rik, 4930583I09Rik, 4931422A03Rik, 4933415A04Rik, 4933424G06Rik, 4933430I17Rik, 5530401A14Rik, 5730596B20Rik, 5930422O12Rik, 6030452D12Rik, 6430548M08Rik, 6430550D23Rik, 9030612E09Rik, 9130213A22Rik, 9130230L23Rik, 9330159F19Rik, 9430015G10Rik,
A130057D12Rik, A330017A19Rik, A430033K04Rik, A530016L24Rik, A630023A22Rik, A730049H05Rik, A730061H03Rik, A930003A15Rik, AA474408, Aaas, Aadacl2fm1, Aak1, Aamp, Aar2, Aars1, Aars2, Aarsd1, Aasdh, Aasdhppt, Aatf, Aatk, Abat, Abca1, Abca13, Abca4,
Abca7, Abca8b, Abcb4, Abcb7, Abcb8, Abcb9, Abcc1, Abcc10, Abcc4, Abcc5, Abcd1, Abcd4, Abce1, Abcf1, Abcf2, Abcf3, Abcg2, Abcg4, Abcg5, Abhd10, Abhd11, Abhd12, Abhd17b, Abhd17c, Abhd18,
Abhd2, Abhd4, Abhd5, Abhd8, Abi1, Abi3, Abi3bp, Abl1, Abl2, Ablim1, Ablim2, Ablim3, Abr, Abraxas1, Abraxas2, Abt1, Abtb1, Acaa1a, Acaa2, Acacb, Acad10, Acad8, Acad9, Acadsb, Acap2,
Acat2, Acbd4, Acbd5, Acd, Acer2, Ache, Acly, Aco1, Aco2, Acot1, Acot13, Acot8, Acox1, Acox3, Acp2, Acp3, Acp5, Acsf2, Acsf3, Acsl1, Acsl4, Acss2, Acss3, Acta1, Acta2,
Actb, Acte1, Actg1, Actl6a, Actl6b, Actl7a, Actn1, Actn2, Actn3, Actn4, Actr10, Actr1a, Actr1b, Actr2, Actr3, Actr3b, Actr6, Acvr2a, Acyp1, Adad2, Adam10, Adam15, Adam17, Adam19, Adam22,
Adam32, Adam5, Adam8, Adam9, Adamts1, Adamts4, Adamts6, Adamtsl1, Adamtsl2, Adamtsl4, Adamtsl5, Adar, Adarb1, Adarb2, Adat1, Adat2, Adck1, Adck5, Adcy10, Adcy6, Adcy7, Adcyap1, Add1, Adgra2, Adgrb1,
Adgrb3, Adgrl1, Adgrl3, Adh1, Adh5, Adhfe1, Adi1, Adipor1, Adipor2, Adnp, Adnp2, Ado, Adprh, Adprhl1, Adprs, Adra1b, Adrb1, Adrm1, Adsl, Adss1, Aebp2, Aen, Afdn, Aff1, Afg2a,
Afg3l1, Afg3l2, Afmid, Aga, Agap3, Agbl3, Agbl4, Agbl5, Agfg1, Agk, Agl, Ago1, Ago2, Agpat1, Agpat3, Agrn, Agrp, Agtpbp1, Agtr1a, Agtrap, Agxt, Ahcy, Ahcyl1, Ahdc1, Ahi1,
Ahsa1, AI987944, Aicda, Aig1, Aim2, Aimp1, Aimp2, Aip, Airim, Ajm1, Ajuba, Ak1, Ak2, Ak3, Ak5, Ak8, Akain1, Akap1, Akap10, Akap13, Akap5, Akap8l, Akip1, Akirin2, Aknad1,
Akr1b1, Akr1c12, Akr1c13, Akr1c14, Akr1c18, Akr1c19, Akr1c20, Akr1e1, Akt1, Akt1s1, Akt2, Akt3, Aktip, Alcam, Aldh16a1, Aldh18a1, Aldh1a3, Aldh1l2, Aldh4a1, Aldh6a1, Aldh7a1, Aldh9a1, Aldoa, Aldoc, Alg10,
Alg11, Alg12, Alg14, Alg2, Alg3, Alg5, Alg9, Alkbh1, Alkbh3, Alkbh4, Alkbh5, Alkbh7, Alms1, Alox12b, Alox5ap, Aloxe3, Alpk1, Alpk2, Alpl, Als2, Alx1, Alx4, Alyref2, Amacr, Amd1,
Amdhd1, Amdhd2, Amer1, Amer2, Amn, Amot, Amotl2, Ampd2, Amph, Amt, Amz1, Amz2, Anapc10, Anapc15, Anapc16, Anapc2, Anapc4, Anapc5, Anapc7, Ang, Angel2, Angpt1, Angptl1, Angptl2, Ank1,
Ank2, Ank3, Ankhd1, Ankib1, Ankk1, Ankle1, Ankle2, Ankmy1, Ankrd1, Ankrd10, Ankrd12, Ankrd13a, Ankrd13c, Ankrd16, Ankrd17, Ankrd22, Ankrd23, Ankrd24, Ankrd26, Ankrd27, Ankrd28, Ankrd29, Ankrd34b, Ankrd37, Ankrd40,
Ankrd46, Ankrd50, Ankrd53, Ankrd54, Ankrd6, Ankrd60, Ankrd9, Anks1b, Anks3, Ankzf1, Ano10, Ano4, Ano8, Anp32a, Anp32e, Antkmt, Anxa5, Aoah, Aoc1, Aox4, Ap1ar, Ap1b1, Ap1g1, Ap1g2, Ap1m1,
Ap2a1, Ap2b1, Ap2m1, Ap2s1, Ap3b1, Ap3d1, Ap3m2, Ap3s1, Ap4b1, Ap4e1, Ap4m1, Ap4s1, Ap5m1, Ap5s1, Ap5z1, Apba1, Apba3, Apbb1ip, Apbb2, Apbb3, Apc2, Apex2, Aph1a, Aph1b, Apip,
Aplf, Aplp2, Apmap, Apobec2, Apobr, Apoc2, Apoe, Apol7c, Apon, Appl1, Appl2, Aprt, Aptx, Aqp3, Aqp8, Aqp9, Aqr, Araf, Arap1, Arb2a, Arc, Arf2, Arf4, Arf5, Arf6,
Arfgap1, Arfgap2, Arfgap3, Arfgef1, Arfip1, Arfrp1, Arg1, Arhgap1, Arhgap11a, Arhgap12, Arhgap18, Arhgap19, Arhgap21, Arhgap22, Arhgap23, Arhgap24, Arhgap25, Arhgap26, Arhgap28, Arhgap29, Arhgap39, Arhgap4, Arhgap44, Arhgap45, Arhgap6,
Arhgap8, Arhgap9, Arhgdib, Arhgef1, Arhgef10, Arhgef11, Arhgef12, Arhgef19, Arhgef2, Arhgef26, Arhgef3, Arhgef37, Arhgef39, Arhgef7, Arhgef9, Arid1a, Arid3a, Arid3b, Arid4a, Arid4b, Arid5a, Arih1, Arih2, Arl1, Arl10,
Arl13b, Arl2, Arl2bp, Arl3, Arl4a, Arl4d, Arl5a, Arl5b, Arl6ip1, Arl6ip5, Arl6ip6, Armc1, Armc2, Armc3, Armc7, Armc9, Armcx1, Armcx2, Armcx3, Armcx4, Armh1, Arpc1a, Arpc2, Arpc3, Arpc5,
Arpc5l, Arpp21, Arrb1, Arrdc1, Arrdc2, Arrdc3, Arrdc4, Arsk, Art4, Arvcf, Asah1, Asap1, Asb1, Asb11, Asb12, Asb3, Asb5, Asb6, Asb8, Ascc1, Ascc3, Asf1a, Asf1b, Asgr2, Ash2l,
Asic3, Asic5, Asl, Asns, Asnsd1, Asph, Asphd1, Aspn, Asprv1, Aspscr1, Ass1, Asxl2, Asxl3, Atad1, Atad2, Atad2b, Atad3a, Atat1, Atcay, Atf1, Atf2, Atf4, Atf5, Atf6, Atf7,
Atf7ip, Atf7ip2, Atg10, Atg12, Atg13, Atg14, Atg16l1, Atg16l2, Atg2a, Atg4a, Atg4b, Atg4c, Atg4d, Atg7, Atg9a, Atic, Atl2, Atl3, Atm, Atmin, Atn1, Atosa, Atosb, Atox1, Atp10d,
Atp11a, Atp11b, Atp11c, Atp1a1, Atp1a3, Atp1b2, Atp23, Atp2a1, Atp2b1, Atp2c1, Atp2c2, Atp5f1a, Atp5f1b, Atp5f1c, Atp5f1e, Atp5if1, Atp5mc1, Atp5mc2, Atp5mc3, Atp5me, Atp5mg, Atp5mj, Atp5mk, Atp5pd, Atp5pf,
Atp5po, Atp6ap1, Atp6ap1l, Atp6ap2, Atp6v0a1, Atp6v0a2, Atp6v0b, Atp6v0d1, Atp6v1a, Atp6v1b2, Atp6v1c1, Atp6v1d, Atp6v1e1, Atp6v1f, Atp6v1g1, Atp6v1g2, Atp6v1h, Atp7a, Atp7b, Atp8b2, Atp8b3, Atp8b4, Atp9a, Atp9b, Atpaf2,
Atr, Atraid, Atrip, Atrx, Atxn1l, Atxn2l, Atxn3, Atxn7, Atxn7l1, Atxn7l2, Atxn7l3, Atxn7l3b, AU041133, Aup1, Aurka, Aurkaip1, Aurkb, Auts2, Avl9, Avp, Avpi1, AW554918, Axin2, Axl, Azi2,
Azin1, Azin2, B230307C23Rik, B2m, B3galt1, B3galt2, B3galt4, B3galt6, B3gat3, B3glct, B3gnt5, B4galnt1, B4galt3, B4galt4, B4galt5, B4gat1, B630019K06Rik, B930094E09Rik, B9d2, Baalc, Babam1, Bacc1, Bace1, Bach2, Bad,
Bag1, Bag5, Bag6, Bahcc1, Baiap3, Bambi, Banf1, Banp, Bap1, Barhl1, Basp1, Batf2, Batf3, Baz1a, Baz1b, Baz2b, Bbc3, Bbip1, Bbs1, Bbs10, Bbs12, Bbs2, Bbs4, Bbs7, Bbs9,
Bbx, BC025920, BC034090, BC035044, BC049762, BC051142, BC106179, Bcap31, Bcar1, Bcas1, Bcas3, Bcat1, Bcat2, Bche, Bckdha, Bckdhb, Bckdk, Bcl10, Bcl11a, Bcl2l1, Bcl2l11, Bcl2l12, Bcl2l15, Bcl3, Bcl6,
Bcl6b, Bcl7a, Bcl9, Bclaf1, Bclaf3, Bcor, Bcorl1, Bcr, Bcs1l, Bdh1, Bdh2, Bdkrb1, Bdnf, Bdp1, Becn1, Bend4, Bend5, Best1, Bet1, Bex3, Bfsp2, Bglap3, Bhlhe22, Bhmt, Bicc1,
Bicd1, Bicd2, Bicdl1, Bid, Bin1, Bin3, Birc2, Birc6, Bivm, Bloc1s1, Bloc1s5, Bloc1s6, Bltp3a, Blvrb, Bmf, Bmi1, Bmp10, Bmp2k, Bmp6, Bmpr1a, Bmpr1b, Bmpr2, Bms1, Bmx, Bnc2,
Bnip1, Bnip2, Bnip3l, Bnipl, Bod1l, Bola1, Bola2, Boll, Bop1, Bora, Borcs5, Borcs6, Borcs7, Borcs8, Bpgm, Bpifb5, Bpifc, Bpnt1, Bpnt2, Bptf, Braf, Brap, Brat1, Brca1, Brca2,
Brd10, Brd2, Brd4, Brd7, Brf1, Brf2, Bri3, Bri3bp, Brip1, Brk1, Brme1, Brms1, Brox, Brpf1, Brpf3, Brsk1, Brsk2, Brwd1, Bscl2, Bsdc1, Bsg, Btaf1, Btbd1, Btbd10, Btbd16,
Btbd2, Btbd3, Btbd6, Btbd9, Btd, Btf3, Btf3l4, Btg1, Btg3, Btk, Btla, Btrc, Bub1, Bub3, Bud13, Bysl, C130050O18Rik, C1d, C1galt1, C1galt1c1, C1qbp, C1ql1, C1ql4, C1qtnf1, C1qtnf3,
C1qtnf6, C1s1, C2, C2cd2, C2cd3, C4bp, C5ar2, C730034F03Rik, C87977, Ca10, Ca11, Ca12, Ca3, Ca5b, Ca9, Caap1, Cab39, Cab39l, Cables2, Cabp1, Cachd1, Cacna1b, Cacna1c, Cacna1g, Cacna1s,
Cacna2d4, Cacnb2, Cacnb3, Cacng1, Cacng2, Cactin, Cacul1, Cacybp, Cad, Cage1, Calb2, Calcoco1, Calcrl, Cald1, Calhm5, Calm1, Calm2, Calm3, Calml4, Calr, Calr3, Calu, Camk2a, Camk2b, Camk2d,
Camk2g, Camkk2, Camkmt, Caml, Camp, Camsap2, Camta1, Camta2, Cand1, Canx, Cap1, Capn10, Capn12, Capn15, Capn2, Capn3, Capns1, Caprin2, Capsl, Capza1, Capza2, Capzb, Card10, Card19, Card9,
Carf, Carinh, Carm1, Carnmt1, Cars1, Casc3, Casd1, Caskin2, Casp12, Casp3, Casp4, Casp7, Casp8ap2, Casp9, Casq1, Cass4, Castor2, Casz1, Cat, Catip, Catsperd, Catspere2, Catsperg1, Cavin1, Cavin2,
Cavin4, Cbarp, Cbfa2t2, Cbfa2t3, Cbfb, Cbl, Cblb, Cbx1, Cbx5, Cbx6, Cbx7, Cbx8, Cby1, Cc2d1a, Ccar1, Ccar2, Ccdc102a, Ccdc107, Ccdc110, Ccdc116, Ccdc117, Ccdc12, Ccdc126, Ccdc127, Ccdc134,
Ccdc141, Ccdc146, Ccdc148, Ccdc15, Ccdc158, Ccdc159, Ccdc162, Ccdc163, Ccdc167, Ccdc17, Ccdc170, Ccdc174, Ccdc18, Ccdc186, Ccdc188, Ccdc191, Ccdc192, Ccdc25, Ccdc28b, Ccdc30, Ccdc32, Ccdc33, Ccdc34, Ccdc38, Ccdc40,
Ccdc47, Ccdc50, Ccdc51, Ccdc57, Ccdc59, Ccdc61, Ccdc62, Ccdc63, Ccdc66, Ccdc71, Ccdc73, Ccdc77, Ccdc80, Ccdc85b, Ccdc85c, Ccdc86, Ccdc87, Ccdc9, Ccdc97, Ccdc9b, Cckar, Ccl1, Ccl2, Ccl25, Ccl3,
Ccl9, Ccm2, Ccn2, Ccn4, Ccn5, Ccna2, Ccnb1, Ccnb2, Ccnc, Ccnd2, Ccnd3, Ccndbp1, Ccnf, Ccng1, Ccng2, Ccnh, Ccnj, Ccnk, Ccnl1, Ccnl2, Ccnt1, Ccny, Ccp110, Ccpg1, Ccr4,
Ccr5, Ccr6, Ccrl2, Ccs, Ccser1, Ccser2, Cct2, Cct3, Cct4, Cct7, Ccz1, Cd109, Cd151, Cd164, Cd200r4, Cd28, Cd2bp2, Cd300lb, Cd300ld, Cd300lg, Cd302, Cd320, Cd33, Cd36, Cd44,
Cd47, Cd53, Cd55, Cd59b, Cd63, Cd68, Cd69, Cd74, Cd80, Cd82, Cd9, Cd93, Cd99l2, Cda, Cdadc1, Cdan1, Cdc123, Cdc14a, Cdc14b, Cdc16, Cdc20b, Cdc23, Cdc25a, Cdc25b, Cdc25c,
Cdc26, Cdc34, Cdc34b, Cdc37l1, Cdc40, Cdc42, Cdc42bpb, Cdc42ep1, Cdc42ep3, Cdc42ep4, Cdc42se1, Cdc42se2, Cdc45, Cdc50a, Cdc50c, Cdc5l, Cdc6, Cdc7, Cdc73, Cdca2, Cdca3, Cdca5, Cdca8, Cdh1, Cdh10,
Cdh13, Cdh15, Cdh17, Cdh18, Cdh2, Cdh23, Cdhr1, Cdk1, Cdk10, Cdk11b, Cdk13, Cdk14, Cdk16, Cdk18, Cdk19, Cdk20, Cdk2ap2, Cdk4, Cdk5r1, Cdk5r2, Cdk5rap3, Cdk6, Cdk8, Cdk9, Cdkal1,
Cdkl2, Cdkl3, Cdkl4, Cdkl5, Cdkn1a, Cdkn1b, Cdkn1c, Cdkn2a, Cdkn2aip, Cdkn2b, Cdkn2c, Cdkn2d, Cdnf, Cdon, Cdpf1, Cdr2, Cds2, Cdv3, Cdyl, Cebpd, Cebpg, Cecr2, Celf1, Celf2, Celf3,
Celsr3, Cenpa, Cenpc1, Cenpe, Cenpf, Cenpi, Cenpk, Cenpn, Cenpo, Cenps, Cenpu, Cenpw, Cenpx, Cep112, Cep120, Cep126, Cep128, Cep131, Cep152, Cep162, Cep170, Cep170b, Cep19, Cep20, Cep250,
Cep290, Cep295, Cep350, Cep41, Cep44, Cep55, Cep57, Cep57l1, Cep72, Cep76, Cep83, Cep85, Cep85l, Cep89, Cep95, Cep97, Cept1, Cer1, Cerkl, Cers1, Cers2, Cers5, Cers6, Cetn3, Cetn4,
Cfap126, Cfap161, Cfap184, Cfap251, Cfap299, Cfap410, Cfap44, Cfap45, Cfap52, Cfap53, Cfap54, Cfap57, Cfap58, Cfap61, Cfap97, Cfap97d1, Cfdp1, Cfh, Cfl2, Cflar, Cftr, Cggbp1, Cgref1, Cgrrf1, Chac1,
Chac2, Chaf1a, Chaf1b, Chchd1, Chchd2, Chchd2l2, Chchd3, Chchd5, Chchd7, Chd1l, Chd2, Chd3, Chd4, Chd6, Chd8, Chek1, Chek2, Cherp, Chfr, Chid1, Chil4, Chil5, Chka, Chkb, Chm,
Chmp1a, Chmp2a, Chmp2b, Chmp4b, Chmp7, Chn1, Chn2, Chodl, Chordc1, Chp1, Chpf, Chpf2, Chrna1, Chrna5, Chrna7, Chrng, Chst11, Chst12, Chst15, Chst2, Chsy1, Chsy3, Chtf18, Chtop, Ciao1,
Ciao2b, Ciao3, Ciapin1, Ciart, Cic, Cidea, Cilk1, Cilp2, Cinp, Cip2a, Cirbp, Cirsr, Cisd1, Cish, Cit, Cited2, Ciz1, Ckap2, Ckap2l, Ckap4, Ckap5, Cklf, Cks1b, Cks2, Clasp1,
Clasrp, Clba1, Clca3a1, Clca4b, Clcc1, Clcf1, Clcn2, Clcn3, Clcn5, Clcn6, Clcn7, Clcnka, Cldn14, Cldn15, Cldn22, Cldnd1, Clec11a, Clec12a, Clec16a, Clec18a, Clec1b, Clec2d, Clec2i, Clec3b, Clec4a2,
Clec4a3, Clec4d, Clec4e, Clec4n, Clic1, Clic4, Clic6, Clip1, Clk4, Cln3, Cln8, Clock, Clp1, Clpb, Clspn, Clstn1, Clstn3, Cltb, Cltc, Cluh, Clxn, Clybl, Cmah, Cmbl, Cmc1,
Cmc2, Cmklr1, Cmss1, Cmtr1, Cmtr2, Cnbp, Cndp2, Cnga3, Cnih4, Cnksr3, Cnn2, Cnn3, Cnnm2, Cnnm3, Cnot1, Cnot11, Cnot12, Cnot2, Cnot3, Cnot6, Cnot6l, Cnot7, Cnppd1, Cnpy4, Cnr1,
Cnr2, Cnrip1, Cnst, Cntfr, Cntn1, Cntnap2, Cntrl, Coa5, Coa6, Coa8, Coasy, Cobll1, Cog3, Cog4, Cog6, Cog7, Coil, Col11a1, Col11a2, Col12a1, Col1a1, Col1a2, Col23a1, Col25a1, Col27a1,
Col2a1, Col3a1, Col4a2, Col4a6, Col5a1, Col5a2, Col6a1, Col6a2, Col6a3, Col6a6, Col7a1, Col8a1, Col9a1, Col9a2, Col9a3, Colec10, Colgalt1, Commd10, Commd1b, Commd2, Commd3, Commd4, Commd6, Commd8, Commd9,
Comp, Comtd1, Cop1, Copa, Cope, Copg1, Copg2, Coprs, Cops2, Cops3, Cops4, Cops7b, Cops8, Copz1, Copz2, Coq3, Coq4, Coq5, Coq6, Coq7, Coq8a, Coro1a, Coro1c, Coro2b, Coro7,
Cox10, Cox14, Cox15, Cox16, Cox17, Cox18, Cox20, Cox5a, Cox5b, Cox5b-ps, Cox6a1, Cox6b1, Cox6c, Cox7a1, Cox7a2, Cox7a2l, Cox7b, Cox7b2, Cox8a, Cp, Cpa2, Cpap, Cpd, Cpe, Cpeb2,
Cpeb3, Cped1, Cplane2, Cplx1, Cplx3, Cpm, Cpne4, Cpsf1, Cpsf6, Cpt2, Cr1l, Crabp2, Cracr2a, Cracr2b, Cramp1, Crat, Creb1, Creb3, Creb3l2, Creb3l3, Creb5, Crebl2, Crebrf, Crebzf, Creld1,
Creld2, Crem, Crim1, Crip2, Cripto, Crisp1, Crisp3, Crispld1, Crk, Crkl, Crlf2, Crlf3, Crls1, Crmp1, Crnkl1, Crocc, Crppa, Crtc1, Crtc2, Crtc3, Cry1, Crygd, Cryge, Crygn, Cryz,
Cryzl1, Cs, Csdc2, Csde1, Cse1l, Csf1, Csf2, Csf3r, Csgalnact1, Csgalnact2, Csnk1a1, Csnk1d, Csnk1e, Csnk1g1, Csnk1g2, Csnk1g3, Csnk2a1, Cspg4, Cspg4b, Csrnp3, Csrp1, Csrp2, Csta3, Cstad, Cstdc2,
Cstdc4, Cstf1, Cstf2, Cstf2t, Cstf3, Ctbp1, Ctbs, Ctdnep1, Ctdsp1, Ctdspl, Ctdspl2, Ctf1, Cth, Ctif, Ctla2a, Ctla2b, Ctnna2, Ctnna3, Ctnnal1, Ctnnb1, Ctnnbl1, Ctnnd1, Ctns, Ctps1, Ctr9,
Ctsa, Ctsc, Ctsd, Ctsg, Ctsl, Cttn, Cttnbp2, Cttnbp2nl, Cuedc1, Cul1, Cul5, Cuta, Cutc, Cux2, Cwc22, Cwc25, Cx3cr1, Cxcl1, Cxcl11, Cxcl15, Cxcl2, Cxcl5, Cxcr4, Cxxc1, Cxxc4,
Cyb561, Cyb561d1, Cyb5a, Cyb5b, Cyb5d1, Cyb5d2, Cyb5r4, Cyb5rl, Cyc1, Cycs, Cyfip2, Cyld, Cyp17a1, Cyp1b1, Cyp20a1, Cyp26b1, Cyp27a1, Cyp2r1, Cyp2u1, Cyp51, Cyren, Cyrib, Cysltr1, Cyth1, Cyth2,
Cyth3, Cyth4, D16Ertd472e, D2hgdh, D3Ertd751e, D5Ertd579e, D630044L22Rik, D7Ertd443e, D830039M14Rik, D8Ertd738e, Daam1, Dab1, Dab2, Dab2ip, Dach1, Dach2, Dact3, Dad1, Dag1, Daglb, Dalrd3, Dap, Dap3, Dapk1, Dapk2,
Dapk3, Dapp1, Dbf4, Dbi, Dbil5, Dbn1, Dbnl, Dbp, Dbt, Dcaf1, Dcaf10, Dcaf11, Dcaf12, Dcaf13, Dcaf15, Dcaf4, Dcaf5, Dcaf6, Dcaf7, Dcaf8, Dcakd, Dcbld2, Dcc, Dcdc2a, Dchs1,
Dck, Dclk1, Dclk2, Dclre1b, Dcp1a, Dcp2, Dcph1, Dcps, Dct, Dctn1, Dctn2, Dctn3, Dctn4, Dctn5, Dctn6, Dctpp1, Dcun1d1, Dcun1d2, Dcun1d3, Dcun1d4, Dcun1d5, Dcxr, Ddb2, Ddc, Ddhd1,
Ddhd2, Ddias, Ddit3, Ddit4, Ddit4l, Ddost, Ddr1, Ddr2, Ddrgk1, Ddx10, Ddx18, Ddx19a, Ddx19b, Ddx20, Ddx24, Ddx31, Ddx39a, Ddx39b, Ddx41, Ddx42, Ddx46, Ddx47, Ddx49, Ddx50, Ddx51,
Ddx52, Ddx54, Ddx55, Ddx56, Deaf1, Decr1, Dedd, Dedd2, Def6, Degs1, Dele1, Dennd1b, Dennd2a, Dennd3, Dennd4a, Dennd5a, Dennd5b, Denr, Depdc1a, Depdc1b, Depdc5, Depdc7, Depp1, Deptor, Derl1,
Derl2, Derl3, Desi1, Desi2, Dexi, Dgcr2, Dgcr6, Dgcr8, Dgkg, Dgki, Dgkz, Dguok, Dhcr7, Dhdds, Dhodh, Dhrs1, Dhrs11, Dhrs13, Dhrs3, Dhrs4, Dhrs7, Dhrs7b, Dhtkd1, Dhx16, Dhx29,
Dhx30, Dhx32, Dhx34, Dhx35, Dhx36, Dhx37, Dhx38, Dhx58, Dhx8, Dhx9, Diablo, Diaph1, Diaph2, Diaph3, Dipk1c, Dipk2a, Diras2, Disc1, Disp1, Disp2, Dixdc1, Dkc1, Dlc1, Dlec1, Dlg3,
Dlg4, Dlgap1, Dlgap2, Dlgap3, Dlgap5, Dlx3, Dmac1, Dmac2, Dmap1, Dmbx1, Dmp1, Dmpk, Dmrt1, Dmrta1, Dmwd, Dmxl1, Dmxl2, Dna2, Dnaaf1, Dnaaf19, Dnaaf3, Dnaaf5, Dnah14, Dnah17, Dnah9,
Dnai1, Dnai3, Dnaja1, Dnaja2, Dnaja3, Dnaja4, Dnajb1, Dnajb11, Dnajb12, Dnajb14, Dnajb3, Dnajb5, Dnajb6, Dnajc1, Dnajc10, Dnajc11, Dnajc13, Dnajc14, Dnajc16, Dnajc19, Dnajc22, Dnajc24, Dnajc25, Dnajc3, Dnajc5b,
Dnajc7, Dnajc8, Dnal4, Dnali1, Dnase2a, Dnhd1, Dnm1, Dnm2, Dnm3, Dnmt1, Dnmt3a, Dnmt3l, Dnpep, Dnph1, Dnttip2, Doc2b, Dock2, Dock3, Dock4, Dock7, Dock8, Dock9, Dohh, Dok1, Dok2,
Dok3, Dok5, Dolpp1, Donson, Dop1a, Dop1b, Dot1l, Dpcd, Dpf1, Dpf2, Dpf3, Dph1, Dph3, Dph5, Dph6, Dph7, Dpm2, Dpp3, Dpp4, Dpp8, Dpp9, Dpy19l3, Dpy19l4, Dpy30, Dpysl2,
Dpysl4, Dr1, Dram1, Dram2, Drap1, Draxin, Drc10, Drc11, Drc3, Drc8, Drosha, Dse, Dsel, Dsn1, Dst, Dstn, Dstyk, Dtd1, Dtl, Dtnb, Dtwd1, Dtwd2, Dtx1, Dtx3, Dtx3l,
Dtx4, Dtymk, Dus1l, Dus3l, Dusp10, Dusp11, Dusp12, Dusp13, Dusp14, Dusp15, Dusp16, Dusp19, Dusp23, Dusp28, Dusp3, Dusp4, Dusp5, Dusp6, Dusp7, Dusp8, Dux, Dvl1, Dxo, Dynap, Dync2h1,
Dync2li1, Dynll1, Dynlrb1, Dynlrb2, Dynlt1, Dynlt2b, Dyrk1a, Dyrk1b, Dysf, Dzank1, Dzip1, Dzip3, E030025P04Rik, E130114P18Rik, E130116L18Rik, E130208F15Rik, E2f3, E2f5, E2f6, E2f7, E2f8, E4f1, Eaf1, Eapp, Ears2,
Ebag9, Ebf1, Ebf3, Ebi3, Ebna1bp2, Ecd, Ece1, Ece2, Ech1, Echdc1, Echdc3, Echs1, Eci1, Eci2, Ecpas, Ecsit, Ect2, Eda, Eda2r, Edc3, Edc4, Edem1, Edem3, Edn3, Ednrb,
Edrf1, Eea1, Eef1a1, Eef1akmt1, Eef1akmt2, Eef1akmt3, Eef1akmt4, Eef1b2, Eef1d, Eef1e1, Eef1g, Eef2k, Eefsec, Eeig2, Efcab10, Efcab11, Efcab14, Efcab7, Efhc1, Efl1, Efnb1, Efnb2, Efnb3, Eftud2, Egf,
Egfl8, Egflam, Egfr, Egln1, Egln2, Egln3, Egr1, Egr2, Ehbp1, Ehd3, Ehd4, Ehf, Ehmt1, Ehmt2, Eid2, Eif1, Eif1ad, Eif1ad10, Eif1ad14, Eif1ax, Eif1b, Eif2a, Eif2ak1, Eif2ak2, Eif2ak3,
Eif2ak4, Eif2b1, Eif2b2, Eif2b3, Eif2b4, Eif2s1, Eif2s3x, Eif3a, Eif3b, Eif3c, Eif3e, Eif3f, Eif3j1, Eif3k, Eif3m, Eif4a1, Eif4a2, Eif4a3, Eif4e, Eif4ebp1, Eif4ebp2, Eif4enif1, Eif4g1, Eif4g2, Eif4g3,
Eif5, Eif5a, Eif5b, Eipr1, Elac2, Elapor1, Elavl1, Elavl2, Elavl4, Elf2, Elf5, Elk1, Elk4, Ell, Ell2, Elmo1, Elmo2, Elmo3, Elmod1, Elmod2, Eln, Eloa, Elob, Eloc, Elovl1,
Elovl4, Elovl5, Elovl6, Elp3, Elp4, Elp5, Emb, Emc1, Emc10, Emc2, Emc4, Emc6, Emd, Eme1, Emg1, Emid1, Emilin1, Eml2, Emp1, Emsy, Emx2, En1, En2, Enah, Endou,
Endov, Enho, Enkd1, Enkur, Eno1, Eno3, Enoph1, Enpp3, Enpp5, Ensa, Enthd1, Entpd1, Entpd6, Entpd7, Entr1, Eny2, Epb41, Epb41l2, Epb41l5, Epc1, Epg5, Epha1, Epha3, Epha4, Epha7,
Ephb2, Ephb3, Ephb4, Epm2a, Epm2aip1, Epn1, Epn2, Epo, Eps15, Eps15l1, Eps8, Eqtn, Eral1, Erap1, Erbb3, Erc1, Ercc1, Ercc2, Ercc3, Ercc4, Ercc5, Ercc6l, Ercc8, Erg, Erg28,
Ergic1, Ergic2, Ergic3, Erh, Eri1, Eri3, Erich1, Erich2, Erich5, Erlec1, Erlin1, Erlin2, Erln, Ermap, Ermp1, Ero1a, Erp44, Esam, Esco1, Esco2, Esf1, Espl1, Esr2, Esrra, Esrrb,
Esrrg, Esyt2, Etaa1, Etfa, Etfb, Etfbkmt, Etfdh, Etl4, Etnk1, Ets1, Etv1, Etv2, Etv3, Etv4, Etv5, Etv6, Evi2a, Evi2b, Evi5, Evi5l, Evl, Evx2, Ewsr1, Exd1, Exd2,
Exo5, Exoc1, Exoc4, Exoc5, Exoc7, Exog, Exosc3, Exosc4, Exosc5, Exosc8, Exosc9, Exph5, Ext1, Ext2, Extl1, Extl2, Extl3, Eya1, Eya3, Ezh1, Ezh2, Ezr, F10, F11r, F2r,
F2rl3, F3, F8, F8a, F930015N05Rik, Fa2h, Faap20, Faap24, Fabp7, Fadd, Faf1, Faf2, Fahd1, Fahd2a, Fam107a, Fam107b, Fam110a, Fam110b, Fam110d, Fam111a, Fam117a, Fam117b, Fam120b, Fam120c, Fam131a,
Fam135a, Fam13a, Fam13b, Fam149b, Fam151b, Fam161a, Fam161b, Fam174c, Fam178b, Fam181b, Fam185a, Fam187b, Fam193a, Fam204a, Fam20a, Fam216a, Fam219a, Fam219b, Fam220a, Fam221a, Fam222a, Fam222b, Fam227a, Fam227b, Fam228b,
Fam229b, Fam241a, Fam3a, Fam3c, Fam50a, Fam50b, Fam72a, Fam76a, Fam76b, Fam78a, Fam81a, Fam8a1, Fam91a1, Fam98a, Fam98c, Fan1, Fanca, Fancb, Fancc, Fancd2, Fance, Fancf, Fancg, Fanci, Fancl,
Fancm, Fank1, Farp1, Farsa, Farsb, Fasn, Fastk, Fastkd1, Fat1, Fau, Fbh1, Fblim1, Fbn1, Fbrsl1, Fbxl14, Fbxl15, Fbxl17, Fbxl18, Fbxl19, Fbxl3, Fbxl6, Fbxl7, Fbxl8, Fbxo11, Fbxo16,
Fbxo21, Fbxo22, Fbxo24, Fbxo28, Fbxo3, Fbxo31, Fbxo32, Fbxo38, Fbxo4, Fbxo45, Fbxo46, Fbxo47, Fbxo48, Fbxo6, Fbxo8, Fbxo9, Fbxw10, Fbxw4, Fbxw7, Fcgr3, Fcgrt, Fcho1, Fcho2, Fcrl2, Fcrlb,
Fcsk, Fdft1, Fdps, Fdx1, Fdx2, Fdxacb1, Fdxr, Fem1a, Fem1c, Fen1, Ferry3, Fez1, Fezf2, Fgd1, Fgd3, Fgd4, Fgd6, Fgf1, Fgf10, Fgf20, Fgf21, Fgf3, Fgf7, Fgf9, Fgfr1,
Fgfr1op2, Fgfr2, Fgfr3, Fggy, Fgl2, Fh1, Fhad1, Fhip2a, Fhit, Fhl4, Fibp, Ficd, Fign, Fignl1, Filip1, Fimp1, Fis1, Fiz1, Fkbp14, Fkbp15, Fkbp1a, Fkbp2, Fkbp4, Fkbp5, Fkbp7,
Fkbp8, Fkbpl, Flad1, Flcn, Flg, Flna, Flrt1, Flrt2, Flrt3, Flt3l, Flvcr2, Flywch1, Flywch2, Fmc1, Fmn1, Fmnl2, Fmnl3, Fmo1, Fmo6, Fmr1, Fn1, Fn3k, Fn3krp, Fnbp1, Fnbp1l,
Fnbp4, Fndc1, Fndc11, Fndc3a, Fndc3b, Fndc3c1, Fndc4, Fndc7, Fnip1, Fntb, Focad, Fos, Fosb, Fosl1, Fosl2, Foxc2, Foxd1, Foxd2, Foxj2, Foxj3, Foxk2, Foxm1, Foxn3, Foxo1, Foxo3,
Foxp1, Foxp2, Foxp4, Foxred1, Foxred2, Foxs1, Fpgs, Fpgt, Fra10ac1, Frat2, Frem1, Frem2, Frem3, Frg1, Frg2f1, Frmd4a, Frmd4b, Frmd5, Frrs1, Frs2, Frs3, Fry, Fryl, Frzb, Fsbp,
Fscn1, Fst, Fstl1, Fstl3, Fstl5, Ftcd, Fth1, Ftsj1, Fubp3, Fuca1, Fuca2, Fundc1, Fundc2, Fuom, Fut1, Fut7, Fut8, Fuz, Fv1, Fxr1, Fxr2, Fxyd1, Fyb1, Fyco1, Fyn,
Fzd1, Fzd2, Fzd4, Fzd8, Fzr1, G0s2, G2e3, G3bp1, Gaa, Gab2, Gabarap, Gabarapl1, Gabarapl2, Gabbr1, Gabpa, Gabpb1, Gabra1, Gabra2, Gabrb3, Gabrg1, Gadd45gip1, Gak, Gal, Galc, Galk1,
Galk2, Galns, Galnt1, Galnt11, Galnt14, Galnt15, Galnt17, Galnt18, Galnt2, Galnt3, Galnt4, Galnt7, Galnt9, Galntl5, Galr3, Gamt, Gan, Ganc, Gapdh, Gapt, Gapvd1, Gar1, Garin1b, Garin3, Garin5a,
Garnl3, Garre1, Gars1, Gart, Gas1, Gas2, Gas7, Gask1b, Gast, Gata3, Gatad1, Gatad2a, Gatad2b, Gatb, Gatc, Gatd1, Gatd3a, Gba1, Gbf1, Gbp11, Gbp2, Gbp4, Gbx1, Gbx2, Gca,
Gcat, Gcc1, Gcc2, Gcgr, Gch1, Gck, Gcm1, Gcnt1, Gcnt2, Gcnt4, Gdap1l1, Gdf1, Gdf11, Gdf5, Gdf9, Gdi1, Gdi2, Gemin2, Gemin4, Gemin6, Gemin7, Gemin8, Get1, Get3, Get4,
Gfm1, Gfm2, Gfod1, Gfod2, Gfpt1, Gfpt2, Gfra1, Gfral, Gga1, Gga2, Gga3, Ggct, Ggh, Ggn, Ggps1, Ggt1, Ggt5, Ghdc, Ghitm, Ghr, Ghrh, Gid4, Gins1, Gins2, Gipc1,
Gipc2, Gipr, Git1, Git2, Gjb3, Gjb4, Gk5, Gkap1, Gla, Glb1l2, Glcci1, Glce, Gle1, Glg1, Gli2, Gli3, Glipr1, Glis3, Glmp, Glo1, Glra1, Glra3, Glrx2, Glrx3, Glrx5,
Gls, Gls2, Glt28d2, Glt8d2, Glud1, Glul, Glyr1, Gm10190, Gm10295, Gm10604, Gm10644, Gm10645, Gm10699, Gm10715, Gm10717, Gm10718, Gm10719, Gm10720, Gm10722, Gm10735, Gm10754, Gm10778, Gm10941, Gm1110, Gm11146,
Gm11168, Gm11175, Gm11627, Gm11733, Gm11992, Gm12258, Gm14137, Gm14305, Gm14322, Gm14325, Gm14326, Gm14399, Gm14403, Gm14410, Gm14418, Gm14443, Gm14548, Gm15557, Gm15737, Gm16253, Gm17268, Gm17455, Gm17535, Gm19426, Gm20390

Transcription factor: Pbx1 (pre B cell leukemia homeobox 1)
